# positive regulation of type I interferon production

Organism: Danio rerio
Source: Gene Ontology annotations
Aspect: biological process
Evidence codes: IBA biological aspect of ancestor; IDA direct assay; IEA electronic annotation; ISS sequence or structural similarity

Any process that activates or increases the frequency, rate, or extent of type I interferon production. Type I interferons include the interferon-alpha, beta, delta, episilon, zeta, kappa, tau, and omega gene families.

Genes annotated directly (5):
- sting1 (stimulator of interferon response cGAMP interactor 1): involved in, IEA; IBA
- gapdh (glyceraldehyde-3-phosphate dehydrogenase): involved in, ISS
- cgasa (cyclic GMP-AMP synthase a): involved in, IBA
- zbtb16b (zinc finger and BTB domain containing 16b): acts upstream of or within, IDA PMID:26719025
- zbtb16a (zinc finger and BTB domain containing 16a): acts upstream of or within, IDA PMID:26719025

Further genes annotated to more specific terms (1):
- mavs (mitochondrial antiviral signaling protein)

Identifier: GO:0032481
Synonyms: positive regulation of type I IFN production; up regulation of type I interferon production; up-regulation of type I interferon production; upregulation of type I interferon production
Parent terms: is a positive regulation of cytokine production; is a regulation of type I interferon production
Regulates: positively regulates type I interferon production
Child terms with annotated genes: positive regulation of interferon-alpha production (1); positive regulation of interferon-beta production (1)
